microRNA set: synaptic vesicle (GO:0008021)
Species: Rattus norvegicus
Database: miEAA, GO Annotations indirect mature

microRNAs (27):
rno-let-7d-5p, rno-miR-1-3p, rno-miR-10b-5p, rno-miR-124-3p, rno-miR-128-3p, rno-miR-132-3p, rno-miR-134-5p, rno-miR-139-5p, rno-miR-140-3p, rno-miR-146a-5p, rno-miR-17-5p, rno-miR-181a-5p, rno-miR-195-5p, rno-miR-206-3p, rno-miR-21-3p, rno-miR-24-3p, rno-miR-292-5p, rno-miR-298-5p, rno-miR-29a-3p, rno-miR-29b-3p, rno-miR-29c-3p, rno-miR-30a-5p, rno-miR-30e-5p, rno-miR-327, rno-miR-376b-5p,
rno-miR-497-5p, rno-miR-7a-5p
